# epididymis (part 1 of 3)

Organism: Mus musculus
Source: Alliance of Genome Resources curated wild-type expression
Aspect: anatomical structure

Genes expressed here (1733):
- H2-DMa: (TS28, RT-PCR)
- Pard6a: (TS28, knock-in reporter) PMID:24194600
- Ano1: (TS28, RNA in situ)
- Tbc1d4: (TS28, knock-in reporter) PMID:24194600
- F7: (TS28, RT-PCR)
- Cd2: (TS28, RT-PCR)
- Ovol1: (TS28, knock-in reporter) PMID:24194600
- Antkmt: (TS28, knock-in reporter) PMID:24194600
- Naip1: (TS28, RT-PCR)
- Mettl28: (TS28, knock-in reporter) PMID:24194600
- Vcl: (TS28, RT-PCR)
- Gpr17: (TS28, knock-in reporter) PMID:24194600
- Plk4: (TS28, RT-PCR)
- B2m: (TS28, knock-in reporter) PMID:24194600
- Atp12a: (TS28, knock-in reporter) PMID:24194600
- Clps: (TS28, knock-in reporter) PMID:24194600
- Psen1: (TS28, RT-PCR); (TS28, knock-in reporter) PMID:24194600
- Golga7: (TS28, knock-in reporter) PMID:24194600
- Iqub: (TS28, knock-in reporter) PMID:24194600
- Vezt: (TS28, knock-in reporter) PMID:24194600
- Nxn: (TS28, knock-in reporter) PMID:24194600
- Ang6: (TS28, knock-in reporter) PMID:24194600
- Nop10: (TS28, knock-in reporter) PMID:24194600
- Ccng1: (TS28, RT-PCR)
- Map3k8: (TS28, knock-in reporter) PMID:24194600
- Arih2: (TS28, knock-in reporter) PMID:24194600
- Acvr2b: (TS28, knock-in reporter) PMID:24194600
- Trbv14: (TS28, RT-PCR)
- Gdnf (glial cell line derived neurotrophic factor): (TS28, RT-PCR)
- Cacybp: (TS28, knock-in reporter) PMID:24194600
- Nos1: (TS28, RT-PCR)
- Nefl (neurofilament, light polypeptide): (TS28, RT-PCR)
- Akt1 (Akt serine/threonine kinase 1): (TS28, RT-PCR)
- Rab3ip: (TS28, knock-in reporter) PMID:24194600
- Mns1: (TS28, RT-PCR)
- Adcy6: (TS28, knock-in reporter) PMID:24194600
- Smarcd2: (TS28, knock-in reporter) PMID:24194600
- Slc45a3: (TS28, knock-in reporter) PMID:24194600
- Tmem174: (TS28, knock-in reporter) PMID:24194600
- Cacnb2: (TS28, knock-in reporter) PMID:24194600
- Fitm2: (TS28, knock-in reporter) PMID:24194600
- Mitf: (TS28, RT-PCR)
- Bcs1l: (TS28, knock-in reporter) PMID:24194600
- Tgfa: (TS28, RT-PCR)
- Gas2l1: (TS28, knock-in reporter) PMID:24194600
- Sox18: (TS28, knock-in reporter) PMID:24194600
- Atp6v0d1: (TS28, RT-PCR)
- Il1a: (TS28, knock-in reporter) PMID:24194600
- Ap4e1: (TS28, knock-in reporter) PMID:24194600
- Lhx6: (TS28, knock-in reporter) PMID:24194600
- Sem1: (TS28, RT-PCR)
- Kras: (TS28, RT-PCR)
- Arl9: (TS28, knock-in reporter) PMID:24194600
- Ccdc39 (coiled-coil domain containing 39): (TS28, knock-in reporter) PMID:24194600
- Cldn25: (TS26, immunohistochemistry) PMID:26729464; (TS28, immunohistochemistry) PMID:26729464; 1 more
- Ucn3: (TS28, knock-in reporter) PMID:24194600
- Tbck: (TS28, knock-in reporter) PMID:24194600
- Celsr2: (TS28, RT-PCR)
- Ndufc2: (TS28, knock-in reporter) PMID:24194600
- Hddc3: (TS28, knock-in reporter) PMID:24194600
- Ywhaq: (TS28, RT-PCR)
- Usp9x: (TS28, RT-PCR) PMID:9384609
- Atg9b: (TS28, knock-in reporter) PMID:24194600
- Dlg5: (TS28, knock-in reporter) PMID:24194600
- Pcdh18: (TS28, knock-in reporter) PMID:24194600
- Flot2: (TS28, RT-PCR)
- En2: (TS28, RT-PCR)
- Gpank1: (TS28, knock-in reporter) PMID:24194600
- Hars1: (TS28, RT-PCR)
- Apoe: (TS28, RT-PCR)
- Lpar1: (TS28, knock-in reporter) PMID:24194600; (TS28, RT-PCR)
- Rp9: (TS28, knock-in reporter) PMID:24194600
- Patz1: (TS28, knock-in reporter) PMID:24194600
- Camk4: (TS28, RT-PCR)
- Slc2a1: (TS28, RT-PCR)
- Cep295nl: (TS28, knock-in reporter) PMID:24194600
- Notch2: (TS28, RT-PCR)
- Clspn (claspin): (TS28, knock-in reporter) PMID:24194600
- Notch1: (TS28, RT-PCR)
- Vti1a: (TS28, knock-in reporter) PMID:24194600
- Cntf: (TS28, knock-in reporter) PMID:24194600
- Cebpb: (TS26, RT-PCR) PMID:26934381
- Ryk: (TS28, RT-PCR)
- Rhpn1: (TS28, knock-in reporter) PMID:24194600
- Tfb2m: (TS28, RT-PCR)
- Mlx: (TS28, knock-in reporter) PMID:24194600
- Prss12: (TS28, RT-PCR)
- Mtmr3: (TS28, knock-in reporter) PMID:24194600
- A830005F24Rik (RIKEN cDNA A830005F24 gene): (TS28, knock-in reporter) PMID:24194600
- Lgi4: (TS28, knock-in reporter) PMID:24194600
- Elfn2: (TS28, knock-in reporter) PMID:24194600
- Sdf4: (TS28, RT-PCR)
- Txnl1: (TS28, RNA in situ) PMID:16438969
- Rgp1: (TS28, knock-in reporter) PMID:24194600
- Ccdc88c: (TS28, knock-in reporter) PMID:24194600
- Ccdc28a: (TS28, knock-in reporter) PMID:24194600
- Odf4: (TS28, knock-in reporter) PMID:24194600
- Odc1: (TS28, knock-in reporter) PMID:24194600
- Kcna1: (TS28, knock-in reporter) PMID:24194600
- Cubn: (TS26, RT-PCR) PMID:26934381
- Dennd2d (DENN domain containing 2D): (TS28, knock-in reporter) PMID:24194600
- Kcnh6: (TS28, knock-in reporter) PMID:24194600
- Efemp2: (TS28, RT-PCR)
- Cd7: (TS28, RT-PCR)
- Sox7: (TS28, RT-PCR)
- Gpx5: (TS28, northern) PMID:18577359; (TS28, knock-in reporter) PMID:24194600
- Slfn1: (TS28, knock-in reporter) PMID:24194600
- Gdf10: (TS28, knock-in reporter) PMID:24194600
- Snapin: (TS28, knock-in reporter) PMID:24194600
- Oxtr: (TS28, knock-in reporter) PMID:24194600
- Dhx30: (TS28, knock-in reporter) PMID:24194600
- Plag1: (TS28, RT-PCR) PMID:15606491
- Hsph1: (TS28, RT-PCR)
- Abcb1a: (TS28, RT-PCR)
- Slc3a1 (solute carrier family 3, member 1): (TS28, knock-in reporter) PMID:24194600
- D1Pas1: (TS28, knock-in reporter) PMID:24194600
- Runx2: (TS26, RT-PCR) PMID:26934381
- Ctdspl: (TS28, knock-in reporter) PMID:24194600
- Drp2: (TS28, RT-PCR)
- Parp8: (TS28, knock-in reporter) PMID:24194600
- Ccdc116: (TS28, knock-in reporter) PMID:24194600
- Dnajc9: (TS28, knock-in reporter) PMID:24194600
- Myrip: (TS28, knock-in reporter) PMID:24194600
- Taar2: (TS28, knock-in reporter) PMID:24194600
- Wdr24: (TS28, knock-in reporter) PMID:24194600
- Cfap69: (TS28, knock-in reporter) PMID:24194600
- Ret: (TS28, RT-PCR)
- Matcap2: (TS28, knock-in reporter) PMID:24194600
- Cd247: (TS28, RT-PCR)
- Oprk1: (TS28, RT-PCR)
- Rgs5: (TS28, RT-PCR)
- Il6: (TS28, knock-in reporter) PMID:24194600
- Rnf10: (TS28, knock-in reporter) PMID:24194600
- Actrt3: (TS28, knock-in reporter) PMID:24194600
- Fas: (TS28, RT-PCR)
- Kif21a (kinesin family member 21A): (TS28, knock-in reporter) PMID:24194600
- Pibf1: (TS28, knock-in reporter) PMID:24194600
- Loricrin: (TS28, knock-in reporter) PMID:24194600
- Clpx: (TS28, knock-in reporter) PMID:24194600
- Aptx: (TS28, knock-in reporter) PMID:24194600
- Ang: (TS28, knock-in reporter) PMID:24194600
- Bbs10: (TS28, knock-in reporter) PMID:24194600
- Kcnab2: (TS28, RT-PCR)
- Med1: (TS28, knock-in reporter) PMID:24194600; (TS28, northern) PMID:12093747
- Taf8: (TS28, knock-in reporter) PMID:24194600
- Wnt3: (TS28, RT-PCR)
- Gm2a: (TS28, northern) PMID:7980537
- Dnajc28: (TS28, knock-in reporter) PMID:24194600
- Gprc6a: (TS28, knock-in reporter) PMID:24194600
- Emx1: (TS28, knock-in reporter) PMID:24194600
- Cfap206: (TS28, RT-PCR) PMID:32376681
- Atp2b1: (TS28, knock-in reporter) PMID:24194600
- Il6st (interleukin 6 signal transducer): (TS28, knock-in reporter) PMID:24194600
- Mtmr1: (TS28, RT-PCR)
- Rad21: (TS28, RT-PCR)
- Col6a2: (TS24, RNA in situ); (TS28, knock-in reporter) PMID:24194600
- Pou2af1: (TS28, RT-PCR); (TS28, knock-in reporter) PMID:24194600
- Cep97: (TS28, knock-in reporter) PMID:24194600
- Tex101: (TS28, knock-in reporter) PMID:24194600
- Twist2: (TS28, knock-in reporter) PMID:24194600
- Fgb: (TS28, knock-in reporter) PMID:24194600
- Tdg: (TS28, RNA in situ) PMID:9794235
- Col18a1: (TS28, knock-in reporter) PMID:24194600
- Krt2: (TS28, knock-in reporter) PMID:24194600
- Chrna2: (TS28, RT-PCR)
- Stra6l: (TS28, knock-in reporter) PMID:24194600
- Ssbp2: (TS28, knock-in reporter) PMID:24194600
- Nphp1: (TS28, knock-in reporter) PMID:24194600
- Cmtr2 (cap methyltransferase 2): (TS28, knock-in reporter) PMID:24194600
- Zfp961: (TS28, knock-in reporter) PMID:24194600
- Dennd2c: (TS28, knock-in reporter) PMID:24194600
- Nr6a1: (TS28, knock-in reporter) PMID:19164181; (TS28, immunohistochemistry) PMID:19164181
- Itga6 (integrin alpha 6): (TS28, RT-PCR)
- Ppp1r11: (TS28, western) PMID:17342733; (TS28, immunohistochemistry) PMID:17342733
- Hoxd4 (homeobox D4): (TS28, RT-PCR)
- Syndig1l: (TS28, knock-in reporter) PMID:24194600
- Adora2a (adenosine A2a receptor): (TS28, RT-PCR)
- Mast3: (TS28, knock-in reporter) PMID:24194600
- Cul5: (TS28, knock-in reporter) PMID:24194600
- Tbr1: (TS28, knock-in reporter) PMID:24194600
- Gria1: (TS28, RT-PCR)
- Irf9: (TS28, RT-PCR)
- Pmch: (TS28, knock-in reporter) PMID:24194600
- Gga1: (TS28, knock-in reporter) PMID:24194600
- Itih4: (TS28, knock-in reporter) PMID:24194600
- Zbed4: (TS28, knock-in reporter) PMID:24194600
- Chrm4: (TS28, knock-in reporter) PMID:24194600
- Zfp689: (TS28, knock-in reporter) PMID:24194600
- Fgfbp3: (TS28, knock-in reporter) PMID:24194600
- Whamm: (TS28, knock-in reporter) PMID:24194600
- Htr1f: (TS28, RT-PCR)
- En1: (TS28, RT-PCR)
- Map4k2: (TS28, RT-PCR)
- Papolb: (TS28, knock-in reporter) PMID:24194600
- Ccr6: (TS28, RT-PCR); (TS28, knock-in reporter) PMID:24194600
- Ptprs: (TS28, knock-in reporter) PMID:24194600
- Pon3: (TS28, RT-PCR)
- Zhx3: (TS28, knock-in reporter) PMID:24194600
- Baalc: (TS28, immunohistochemistry) PMID:15749074
- Nabp2: (TS28, knock-in reporter) PMID:24194600
- Ifng: (TS28, knock-in reporter) PMID:24194600
- Rfx6: (TS28, knock-in reporter) PMID:24194600
- Grm3: (TS28, RT-PCR)
- Mars2: (TS28, knock-in reporter) PMID:24194600
- Thpo: (TS28, knock-in reporter) PMID:24194600
- Ptger2: (TS28, knock-in reporter) PMID:24194600; (TS28, RT-PCR)
- Arhgap19: (TS28, knock-in reporter) PMID:24194600
- Art1: (TS28, RT-PCR)
- Fbxo32: (TS24, RNA in situ)
- Ece1: (TS28, northern) PMID:10811845
- Tslp (thymic stromal lymphopoietin): (TS28, knock-in reporter) PMID:24194600
- Cnppd1: (TS28, knock-in reporter) PMID:24194600
- Bfsp1 (beaded filament structural protein 1, in lens-CP94): (TS28, knock-in reporter) PMID:24194600
- Elavl2 (ELAV like RNA binding protein 2): (TS28, RT-PCR)
- Lmbr1l: (TS28, RT-PCR)
- Aplnr (apelin receptor): (TS28, knock-in reporter) PMID:24194600
- Aasdhppt: (TS28, knock-in reporter) PMID:24194600
- Spi1: (TS28, knock-in reporter) PMID:24194600
- Dleu7: (TS28, knock-in reporter) PMID:24194600
- Crim1: (TS25, RNA in situ) PMID:11084657
- Ntsr1: (TS28, RT-PCR)
- Myorg: (TS28, knock-in reporter) PMID:24194600
- Fam72a: (TS28, knock-in reporter) PMID:24194600
- Macrod2: (TS28, RT-PCR) PMID:30619475
- Mmp17: (TS28, RT-PCR)
- Azgp1: (TS28, RT-PCR)
- Phtf1: (TS28, knock-in reporter) PMID:24194600
- Mapk13: (TS24, RNA in situ)
- Sparcl1: (TS28, RNA in situ) PMID:9199668
- Fzd2: (TS28, knock-in reporter) PMID:24194600
- Gcdh: (TS28, RT-PCR)
- Ubr2: (TS28, knock-in reporter) PMID:24194600
- Ifi204: (TS28, knock-in reporter) PMID:24194600
- Prkd1: (TS28, RT-PCR)
- Fndc3b: (TS28, knock-in reporter) PMID:24194600
- Aurkb: (TS28, RT-PCR)
- Jam3: (TS28, knock-in reporter) PMID:24194600
- Atp5po: (TS28, knock-in reporter) PMID:24194600
- Tpcn1: (TS28, knock-in reporter) PMID:24194600
- Wnt9b: (TS28, northern) PMID:12573259
- Jazf1: (TS28, knock-in reporter) PMID:24194600
- Kcnj2: (TS28, RT-PCR)
- Tmx2: (TS28, knock-in reporter) PMID:24194600
- Gabpb1: (TS28, northern) PMID:15656975; (TS28, RT-PCR) PMID:15656975
- Prkacb (protein kinase, cAMP dependent, catalytic, beta): (TS28, RT-PCR)
- Hadh: (TS28, RT-PCR)
- Cracr2a: (TS28, knock-in reporter) PMID:24194600
- Ccno: (TS28, western) PMID:39094231
- Sars1: (TS28, knock-in reporter) PMID:24194600
- Arhgef12: (TS28, knock-in reporter) PMID:24194600
- Dag1: (TS28, RT-PCR)
- Erap1: (TS28, RT-PCR)
- Abi3bp: (TS28, knock-in reporter) PMID:24194600
- St8sia1 (ST8 alpha-N-acetyl-neuraminide alpha-2,8-sialyltransferase 1): (TS28, RT-PCR)
- Krit1: (TS28, knock-in reporter) PMID:24194600
- Fgf7: (TS26, immunohistochemistry) PMID:26934381; (TS26, RT-PCR) PMID:26934381
- Rps6kl1: (TS28, knock-in reporter) PMID:24194600
- Cdh4: (TS28, knock-in reporter) PMID:24194600
- Adipor1: (TS28, RT-PCR)
- Bpifb1: (TS28, knock-in reporter) PMID:24194600
- Pax7: (TS28, knock-in reporter) PMID:24194600
- Gp1bb: (TS28, knock-in reporter) PMID:24194600
- Hectd1: (TS28, knock-in reporter) PMID:31301385
- Endog: (TS28, knock-in reporter) PMID:24194600
- Cdkn1a: (TS28, knock-in reporter) PMID:24194600
- Foxj1 (forkhead box J1): (TS28, RT-PCR) PMID:32376681
- Gabbr1: (TS28, RT-PCR)
- Calhm2: (TS28, knock-in reporter) PMID:24194600
- Ngf: (TS28, RT-PCR)
- Cd83: (TS28, knock-in reporter) PMID:24194600
- Mag: (TS28, RT-PCR)
- Cd163: (TS28, knock-in reporter) PMID:24194600
- Usp10: (TS28, RT-PCR)
- Cst12: (TS28, RT-PCR) PMID:18391548
- Chrac1: (TS28, knock-in reporter) PMID:24194600
- Prl7b1: (TS28, knock-in reporter) PMID:24194600
- Heyl: (TS28, knock-in reporter) PMID:24194600
- 2210408I21Rik: (TS28, knock-in reporter) PMID:24194600
- Nt5c: (TS28, knock-in reporter) PMID:24194600
- Ywhaz: (TS28, RT-PCR)
- Slc47a2: (TS28, knock-in reporter) PMID:24194600
- Nin: (TS28, knock-in reporter) PMID:24194600
- Slc39a4: (TS28, knock-in reporter) PMID:24194600
- Fbxo41: (TS28, knock-in reporter) PMID:24194600
- Plin4: (TS28, knock-in reporter) PMID:24194600
- Polr2h (polymerase (RNA) II (DNA directed) polypeptide H): (TS28, knock-in reporter) PMID:24194600
- Nme6: (TS28, knock-in reporter) PMID:24194600
- Mapk3: (TS28, RT-PCR)
- Tacr3: (TS28, RT-PCR)
- Ednra: (TS28, knock-in reporter) PMID:24194600
- Plcg1: (TS28, RT-PCR)
- Gad2: (TS28, RT-PCR)
- Inpp5e: (TS28, knock-in reporter) PMID:24194600
- Cwc27: (TS28, knock-in reporter) PMID:24194600
- Msr1: (TS28, RT-PCR)
- Cd53 (CD53 antigen): (TS28, RT-PCR)
- Wnt3a: (TS28, RT-PCR)
- Snx18: (TS28, knock-in reporter) PMID:24194600
- Pde1b: (TS28, RT-PCR)
- Cacng2: (TS28, knock-in reporter) PMID:24194600
- Ube3c: (TS28, knock-in reporter) PMID:24194600
- Sost: (TS27, knock-in reporter) PMID:23994639
- Cnr1: (TS28, RT-PCR); (TS28, knock-in reporter) PMID:24194600
- Pld1: (TS28, knock-in reporter) PMID:24194600
- Cd14: (TS28, RT-PCR)
- Tmem129: (TS28, knock-in reporter) PMID:24194600
- Pate2: (TS28, knock-in reporter) PMID:24194600
- Dnase1l2: (TS28, knock-in reporter) PMID:24194600
- Ctcf: (TS28, RT-PCR)
- Htr7: (TS28, RT-PCR)
- Atf3: (TS28, RT-PCR)
- Grb2: (TS28, RT-PCR)
- Mrps18c: (TS28, knock-in reporter) PMID:24194600
- Dyrk3: (TS28, northern) PMID:11159515
- Ace: (TS28, RT-PCR); (TS28, knock-in reporter) PMID:24194600
- Dpf1: (TS28, knock-in reporter) PMID:24194600
- Rasa3: (TS28, knock-in reporter) PMID:24194600
- Pon2: (TS28, RT-PCR)
- Aqp11: (TS28, knock-in reporter) PMID:24194600
- Dvl2: (TS28, RT-PCR)
- Ada: (TS28, RT-PCR)
- Mpzl1: (TS28, knock-in reporter) PMID:24194600
- Timm10b: (TS28, knock-in reporter) PMID:24194600
- Gas6: (TS28, knock-in reporter) PMID:24194600
- Aebp1: (TS28, knock-in reporter) PMID:24194600
- Stxbp1: (TS28, knock-in reporter) PMID:24194600
- Id1: (TS28, RT-PCR)
- Ppp1r9b: (TS28, knock-in reporter) PMID:24194600
- Lhb: (TS28, RT-PCR)
- Bzw2: (TS28, knock-in reporter) PMID:24194600
- Eno3: (TS28, RT-PCR)
- Casp2: (TS28, RT-PCR)
- Rab5a: (TS28, knock-in reporter) PMID:24194600
- Itga4: (TS28, RT-PCR)
- Glrx3: (TS28, knock-in reporter) PMID:24194600
- Fam20c (FAM20C, golgi associated secretory pathway kinase): (TS28, knock-in reporter) PMID:24194600
- Sox9: (TS28, RT-PCR); (TS25, RNA in situ) PMID:8787755; 2 more
- Avpr1a: (TS28, RT-PCR)
- Nsun7: (TS28, knock-in reporter) PMID:24194600
- Peli3: (TS28, knock-in reporter) PMID:24194600
- Eif1b (eukaryotic translation initiation factor 1B): (TS28, knock-in reporter) PMID:24194600
- Tkt: (TS28, RT-PCR)
- Syne3: (TS28, knock-in reporter) PMID:24194600
- Ica1: (TS28, knock-in reporter) PMID:24194600
- Phf14: (TS28, northern) PMID:22730381
- Postn: (TS28, knock-in reporter) PMID:24194600
- Il20ra (interleukin 20 receptor, alpha): (TS28, knock-in reporter) PMID:24194600
- Cited4: (TS28, knock-in reporter) PMID:24194600
- Atp13a2: (TS28, knock-in reporter) PMID:24194600
- Nmur1: (TS28, knock-in reporter) PMID:24194600
- Prss1: (TS28, knock-in reporter) PMID:24194600
- Rab36: (TS28, knock-in reporter) PMID:24194600
- Cimap1d: (TS28, knock-in reporter) PMID:24194600
- Shisa4: (TS28, knock-in reporter) PMID:24194600
- Fth1: (TS28, knock-in reporter) PMID:24194600
- Ch25h: (TS28, knock-in reporter) PMID:24194600
- Prkaca: (TS28, RT-PCR)
- Gata4 (GATA binding protein 4): (TS24, RNA in situ)
- Gjc1: (TS28, knock-in reporter) PMID:24194600
- Esrra: (TS28, knock-in reporter) PMID:24194600
- Galp: (TS28, knock-in reporter) PMID:24194600
- Krtap17-1: (TS28, knock-in reporter) PMID:24194600
- Chst3: (TS28, RT-PCR)
- Nfat5: (TS28, knock-in reporter) PMID:24194600
- Smad3: (TS25, immunohistochemistry) PMID:17592132; (TS26, immunohistochemistry) PMID:17592132
- Tbxa2r: (TS28, RT-PCR)
- Cidec: (TS28, RT-PCR)
- Sox14: (TS28, RT-PCR)
- Cst8: (TS28, RT-PCR) PMID:18391548
- Dnaja1: (TS28, knock-in reporter) PMID:24194600
- Stag3: (TS28, knock-in reporter) PMID:24194600
- Lrrc49: (TS28, knock-in reporter) PMID:24194600
- Oaz1: (TS28, RT-PCR)
- Ptch1: (TS24, RNA in situ)
- Hoxb5: (TS28, RT-PCR)
- Smad2: (TS25, immunohistochemistry) PMID:17592132; (TS26, immunohistochemistry) PMID:17592132
- Cacnb3: (TS28, RT-PCR)
- Atrn (attractin): (TS28, knock-in reporter) PMID:24194600
- Dnajb3: (TS28, knock-in reporter) PMID:24194600
- Frk: (TS28, RT-PCR)
- Oxgr1: (TS28, knock-in reporter) PMID:24194600
- Sema6c: (TS28, RT-PCR)
- Blk: (TS28, knock-in reporter) PMID:24194600
- Nkg7: (TS28, knock-in reporter) PMID:24194600
- B3gnt2: (TS28, RT-PCR)
- Phkg2: (TS28, knock-in reporter) PMID:24194600
- Bak1: (TS28, RT-PCR)
- Zwilch (zwilch kinetochore protein): (TS28, knock-in reporter) PMID:24194600
- Col6a1: (TS24, RNA in situ)
- Mfsd2a: (TS28, knock-in reporter) PMID:24194600
- Sting1: (TS28, knock-in reporter) PMID:24194600
- Gdap1: (TS28, knock-in reporter) PMID:24194600
- Fbln7: (TS28, knock-in reporter) PMID:24194600
- Ncoa1: (TS28, knock-in reporter) PMID:24194600
- D930020B18Rik: (TS28, knock-in reporter) PMID:24194600
- Laptm5: (TS28, RT-PCR)
- Rtn4ip1: (TS28, knock-in reporter) PMID:24194600
- Dyrk2: (TS28, northern) PMID:11159515
- Aldh1a1: (TS28, western) PMID:10570467
- Mrpl58: (TS28, knock-in reporter) PMID:24194600
- Lipe: (TS28, knock-in reporter) PMID:24194600
- Gpx1: (TS28, knock-in reporter) PMID:24194600
- Phf19: (TS28, knock-in reporter) PMID:24194600
- Ube2h (ubiquitin-conjugating enzyme E2H): (TS28, RT-PCR)
- Ccnd2: (TS28, RT-PCR)
- Cdc14a (CDC14 cell division cycle 14A): (TS28, knock-in reporter) PMID:24194600
- Zfp40: (TS28, knock-in reporter) PMID:24194600
- Mas1 (MAS1 proto-oncogene, G protein-coupled receptor): (TS28, knock-in reporter) PMID:24194600
- Igkc: (TS28, RT-PCR)
- Apof: (TS28, knock-in reporter) PMID:24194600
- Map3k1: (TS28, RT-PCR)
- Ar: (TS26, immunohistochemistry) PMID:37335379; (TS24, RNA in situ); 1 more
- Hapln1 (hyaluronan and proteoglycan link protein 1): (TS28, knock-in reporter) PMID:24194600
- Rxfp2: (TS28, RT-PCR) PMID:15256493
- Ripk3 (receptor-interacting serine-threonine kinase 3): (TS28, knock-in reporter) PMID:24194600
- Cd38: (TS28, RT-PCR)
- Gpr19: (TS28, RT-PCR)
- Psmc1: (TS28, RT-PCR)
- Arl10: (TS28, knock-in reporter) PMID:24194600
- Tmub2: (TS28, knock-in reporter) PMID:24194600
- Apc: (TS28, RT-PCR)
- Krt14: (TS28, knock-in reporter) PMID:24194600
- Myh11: (TS28, RT-PCR); (TS28, RNA in situ); 1 more
- Bcl2l12: (TS28, knock-in reporter) PMID:24194600
- Get1: (TS28, knock-in reporter) PMID:24194600
- Glrp1: (TS28, RT-PCR)
- Pepd: (TS28, RT-PCR)
- Klhl8: (TS28, knock-in reporter) PMID:24194600
- Gcgr: (TS28, knock-in reporter) PMID:24194600
- Wnt5b: (TS28, knock-in reporter) PMID:24194600; (TS28, RT-PCR)
- Lrrc10: (TS28, knock-in reporter) PMID:24194600
- Tmprss2: (TS28, RT-PCR) PMID:16428450
- Prelp: (TS28, knock-in reporter) PMID:24194600
- Mepce: (TS28, knock-in reporter) PMID:24194600
- Acsm2: (TS28, knock-in reporter) PMID:24194600
- Pold2: (TS28, knock-in reporter) PMID:24194600
- Esrrg: (TS28, RT-PCR)
- Ptcd3: (TS28, knock-in reporter) PMID:24194600
- Uchl1: (TS28, RT-PCR)
- Cox7c: (TS28, knock-in reporter) PMID:24194600
- Tmpo: (TS28, RT-PCR)
- Prr15l: (TS28, knock-in reporter) PMID:24194600
- Kcnj6: (TS28, RT-PCR)
- Acta1 (actin alpha 1, skeletal muscle): (TS28, RT-PCR)
- Il20rb: (TS28, knock-in reporter) PMID:24194600
- Slc6a11: (TS28, RT-PCR)
- Cdk9: (TS28, knock-in reporter) PMID:24194600
- Ddx54: (TS28, knock-in reporter) PMID:24194600
- Acvr1: (TS28, knock-in reporter) PMID:24194600
- Olah: (TS28, knock-in reporter) PMID:24194600
- Coro1a: (TS28, knock-in reporter) PMID:24194600
- Alg11: (TS28, knock-in reporter) PMID:24194600
- Rint1: (TS28, knock-in reporter) PMID:24194600
- Slc9b2: (TS28, knock-in reporter) PMID:24194600
- Acsl5: (TS28, knock-in reporter) PMID:24194600
- Cox4i1: (TS28, RT-PCR)
- S1pr4: (TS28, RT-PCR)
- Myl4: (TS28, RT-PCR)
- Tox: (TS28, knock-in reporter) PMID:24194600
- Adcy4: (TS28, RT-PCR)
- Cnbp: (TS28, RT-PCR); (TS28, knock-in reporter) PMID:24194600
- Adam2: (TS28, RT-PCR)
- Cdc42: (TS28, RT-PCR)
- Ccr1l1: (TS28, RT-PCR)
- Nudt14: (TS28, knock-in reporter) PMID:24194600
- Ift74 (intraflagellar transport 74): (TS28, knock-in reporter) PMID:24194600
- Rad1: (TS28, knock-in reporter) PMID:24194600
- Wdr12 (WD repeat domain 12): (TS28, knock-in reporter) PMID:24194600
- Nos3: (TS28, RT-PCR)
- Rab24: (TS28, knock-in reporter) PMID:24194600
- Il20: (TS28, knock-in reporter) PMID:24194600
- Sox5: (TS28, RT-PCR)
- Il33: (TS28, knock-in reporter) PMID:24194600
- Adm2: (TS28, knock-in reporter) PMID:24194600
- Ndrg1: (TS28, knock-in reporter) PMID:24194600
- Pcgf1: (TS28, knock-in reporter) PMID:24194600
- Rnf25: (TS28, knock-in reporter) PMID:24194600
- Nhlh2: (TS28, knock-in reporter) PMID:24194600
- Isca1: (TS28, knock-in reporter) PMID:24194600
- Tst: (TS28, knock-in reporter) PMID:24194600
- Epb41l1: (TS28, knock-in reporter) PMID:24194600
- Ephb4: (TS28, RT-PCR)
- Pfn4: (TS28, knock-in reporter) PMID:24194600
- Tbx2: (TS28, RNA in situ) PMID:22223620; (TS27, RNA in situ) PMID:22223620
- Eps8l1: (TS28, knock-in reporter) PMID:24194600
- Ppbp (pro-platelet basic protein): (TS28, knock-in reporter) PMID:24194600
- Edn1: (TS28, RT-PCR)
- Gc: (TS28, knock-in reporter) PMID:24194600
- Panx2: (TS28, knock-in reporter) PMID:24194600
- Cavin3: (TS28, knock-in reporter) PMID:24194600
- Fcer1g: (TS28, knock-in reporter) PMID:24194600
- Camk2a: (TS28, RT-PCR)
- Lima1: (TS28, knock-in reporter) PMID:24194600
- Ppox (protoporphyrinogen oxidase): (TS28, RT-PCR)
- Stox2: (TS28, knock-in reporter) PMID:24194600
- R3hcc1l: (TS28, knock-in reporter) PMID:24194600
- Moxd1: (TS28, knock-in reporter) PMID:24194600
- Nos2: (TS28, RT-PCR)
- Stk38: (TS28, knock-in reporter) PMID:24194600
- Cep83 (centrosomal protein 83): (TS28, knock-in reporter) PMID:24194600
- Mmp7: (TS26, RT-PCR) PMID:26934381; (TS28, RT-PCR) PMID:7579699; 3 more
- Med28: (TS28, knock-in reporter) PMID:24194600
- Havcr2: (TS28, knock-in reporter) PMID:24194600
- Aldoc: (TS28, knock-in reporter) PMID:24194600
- Capn5: (TS28, RT-PCR)
- Rgs22: (TS28, knock-in reporter) PMID:24194600
- Kcng4: (TS28, knock-in reporter) PMID:24194600
- Arhgef15: (TS28, knock-in reporter) PMID:24194600
- Cdx2: (TS28, RT-PCR)
- Grb14: (TS24, RNA in situ)
- Slc25a3 (solute carrier family 25 (mitochondrial carrier, phosphate carrier), member 3): (TS28, knock-in reporter) PMID:24194600
- Rhbdf1: (TS28, knock-in reporter) PMID:24194600
- Gpr84 (G protein-coupled receptor 84): (TS28, knock-in reporter) PMID:24194600
- Brca1: (TS28, RT-PCR)
- Lamb3: (TS28, RT-PCR)
- Mapkapk2: (TS28, RT-PCR)
- Stat3: (TS28, RT-PCR)
- Adra2a: (TS28, knock-in reporter) PMID:24194600
- Ahsg (alpha-2-HS-glycoprotein): (TS28, knock-in reporter) PMID:24194600
- Cst11: (TS28, RT-PCR) PMID:18391548
- 4933428G20Rik: (TS28, knock-in reporter) PMID:24194600
- Fastk: (TS28, knock-in reporter) PMID:24194600
- Evi2b: (TS28, knock-in reporter) PMID:24194600
- Stxbp5l: (TS28, knock-in reporter) PMID:24194600
- Gata2: (TS28, knock-in reporter) PMID:15542836; (TS28, knock-in reporter) PMID:24194600
- Alg2: (TS28, knock-in reporter) PMID:24194600
- Tnks2: (TS28, knock-in reporter) PMID:24194600
- Gsk3b: (TS28, RT-PCR)
- Zdhhc11: (TS28, knock-in reporter) PMID:24194600
- Hoxa2: (TS28, RT-PCR)
- Hey1 (hairy/enhancer-of-split related with YRPW motif 1): (TS28, RNA in situ) PMID:14648848
- Emb: (TS28, knock-in reporter) PMID:24194600
- Prkcd: (TS28, RT-PCR)
- Slc2a4: (TS28, RT-PCR)
- Adam26a: (TS28, knock-in reporter) PMID:24194600
- Cyp4b1: (TS28, knock-in reporter) PMID:24194600
- Cebpz: (TS28, RT-PCR)
- Ptch2: (TS28, RT-PCR)
- Vps35: (TS28, RT-PCR)
- Parp16 (poly (ADP-ribose) polymerase family, member 16): (TS28, knock-in reporter) PMID:24194600
- Prkar1b: (TS28, RT-PCR)
- Rora: (TS28, RT-PCR)
- Il18: (TS28, knock-in reporter) PMID:24194600
- Ppdpf: (TS28, knock-in reporter) PMID:24194600
- Zfp111: (TS28, knock-in reporter) PMID:24194600
- Slc50a1: (TS28, knock-in reporter) PMID:24194600
- Kcnc2: (TS28, knock-in reporter) PMID:24194600
- Stat5a: (TS28, RT-PCR)
- Terb1: (TS28, knock-in reporter) PMID:24194600
- Bacc1: (TS28, knock-in reporter) PMID:24194600
- D130043K22Rik: (TS28, knock-in reporter) PMID:24194600
- Dnajb12: (TS28, knock-in reporter) PMID:24194600
- Pcsk4: (TS28, knock-in reporter) PMID:24194600
- Zbtb4: (TS28, knock-in reporter) PMID:24194600
- Htr5a: (TS28, RT-PCR)
- Rmp64: (TS28, knock-in reporter) PMID:24194600
- Kcnj9: (TS28, RT-PCR)
- Acvrl1: (TS28, RT-PCR)
- Prg3 (proteoglycan 3): (TS28, knock-in reporter) PMID:24194600
- Strn3: (TS28, knock-in reporter) PMID:24194600
- Cyp7b1: (TS28, RT-PCR)
- Lypd6: (TS28, knock-in reporter) PMID:24194600
- Faf1: (TS28, RT-PCR)
- Ngfr: (TS28, immunohistochemistry) PMID:10491653; (TS27, western) PMID:10491653; 1 more
- Arl5c: (TS28, knock-in reporter) PMID:24194600
- Fos: (TS28, RT-PCR)
- Drd5 (dopamine receptor D5): (TS28, RT-PCR)
- Ccdc141: (TS28, knock-in reporter) PMID:24194600
- Tmem114: (TS28, knock-in reporter) PMID:24194600
- F8: (TS28, RT-PCR)
- Gpr65: (TS28, RT-PCR); (TS28, knock-in reporter) PMID:24194600
- Gla: (TS28, RT-PCR)
- Ntan1: (TS28, RT-PCR)
- Enpp5: (TS28, knock-in reporter) PMID:24194600
- Saa3: (TS28, knock-in reporter) PMID:24194600
- Lypd6b: (TS28, knock-in reporter) PMID:24194600
- Scamp5: (TS28, knock-in reporter) PMID:24194600
- Recql4 (RecQ protein-like 4): (TS28, knock-in reporter) PMID:24194600
- Foxp1: (TS28, knock-in reporter) PMID:24194600
- Coq8b: (TS28, knock-in reporter) PMID:24194600
- Slc11a1: (TS28, RT-PCR)
- Tjp1: (TS28, RT-PCR); (TS26, immunohistochemistry) PMID:26729464
- Med13: (TS28, northern) PMID:12093747
- Ypel1: (TS28, knock-in reporter) PMID:24194600
- Pkib: (TS28, RT-PCR)
- Epgn (epithelial mitogen): (TS28, knock-in reporter) PMID:24194600
- Cpt1c: (TS28, knock-in reporter) PMID:24194600
- Rida: (TS28, RT-PCR)
- Sstr1: (TS28, RT-PCR)
- Adipor2: (TS28, RT-PCR)
- Prss16: (TS28, knock-in reporter) PMID:24194600

Identifier: EMAPA:19290
Parent terms: is a male reproductive gland or organ; part of male reproductive system
Child terms with annotated genes: caput epididymis (15); cauda epididymis (12); corpus epididymis (10); epithelium of epididymis (33); muscle layer of epididymis (6); vasculature of epididymis (1); developing vasculature system of epididymis (1); epididymal fat pad (36)
